microRNA set: SLX4
Species: Homo sapiens
Database: miEAA, NPInter mature

microRNAs (13):
- hsa-miR-137-3p
- hsa-miR-181a-3p
- hsa-miR-181b-5p
- hsa-miR-181c-3p
- hsa-miR-181d-5p
- hsa-miR-25-3p
- hsa-miR-32-3p
- hsa-miR-363-3p
- hsa-miR-367-3p
- hsa-miR-4262
- hsa-miR-744-3p
- hsa-miR-92a-1-5p
- hsa-miR-92b-3p
